microRNA set: GO0016015 morphogen activity
Species: Homo sapiens
Database: miEAA, miRWalk GO mature

microRNAs (5):
hsa-miR-1-3p, hsa-miR-122-5p, hsa-miR-124-3p, hsa-miR-335-5p, hsa-miR-7-5p
